# PMC9288051-13046 2022 2428 MOESM6 ESM.xlsx-Super Enhancers In B-ALL3-CLOSEST GENE PAX5

Organism: Homo sapiens
Source: Enrichr library Rummagene transcription factors
Set type: gene sets mined from supplementary tables of open-access papers
Resource: https://rummagene.com/

Genes (153):
FAM117A MTFP1 MME MRPS5 WDR45B ERGIC1 FMNL1 SERINC5 HDAC7 TSPAN14 CYP8B1 SFMBT2 ZNF217 ZMIZ1 TPM4 CYP17A1 CMTM7 GRHPR PAX5 CRELD2 ANP32CP CXCR4 IQSEC1 CALCOCO2 IL2RA
TCL1A FCHSD2 TNS3 ZNF831 GCFC2 CRAMP1 INO80 TEX35 DUSP1 VPREB1 MGMT THSD7A PRDM2 LRRC8C MTIF3 ITGA5 UBASH3B CFAP126 FOXO1 SMARCA4 POU4F1 FAM133A PITPNM2 RNFT2 ACTG1
TEX44 TRANK1 ABLIM2 PTPN18 AP3M2 ADGRE5 FYB1 FABP6 RCSD1 PSMA6 CELF2 LRRFIP1 PPP2R5C GPR132 FAM133B CIAO3 PDE9A CROCC PTMA CIB4 SPTBN1 ALG1L2 TBCC COL11A1 CALM1
PDE4A EAPP ABCA4 P2RX1 NLRP6 SEC14L1 WIPF1 ARRDC2 ERG FAM187B ZHX2 INPP5A CCDC97 SMAP2 MRPL46 ANKRD13D SNX29P2 KDM6B RAD51B DNTT ZC3H4 QSOX2 SSH2 GPR3 ADGRE2
PCLO ZFP36L2 GNA12 SEMA6A CASTOR1 SOCS2 PHB1 LYVE1 BANP ANP32A MCFD2 EGFL7 PXDN SCN3A GPR26 TWIST2 STAG3 MEF2D MSH6 TRABD NR1D1 CD74 NT5C2 ALG1 PIK3IP1
ARHGAP24 UHRF1 PLXND1 CLSTN1 CD200 SNX29 UPK3BL1 INPP5D USP25 GNG7 ORAI2 TMED6 TNFRSF21 CLCN7 SORL1 SLC37A1 SH3BGRL3 ARID5B PSME3IP1 RNASEH2B PDE4B SLC7A6 RXRA RAPGEF1 MEF2C
BTG2 TMEM236 POLE

Study: PMC9288051
